Late-onset Steinert myotonic dystrophy
Homo sapiens, Orphanet rare diseases and associated genes

Identifier: ORPHA:589833
Parent terms: is a Steinert myotonic dystrophy

Associated genes (1):
- DMPK (DM1 protein kinase): disease-causing germline mutation(s), PMID:31326502
